# endopeptidase complex

Organism: Sus scrofa
Source: Gene Ontology annotations
Aspect: cellular component
Evidence codes: IEA electronic annotation

A protein complex which is capable of endopeptidase activity.

Genes annotated directly (2):
- CASP2 (caspase 2): part of, IEA
- PIDD1 (p53-induced death domain protein 1): part of, IEA

Further genes annotated to more specific terms (74):
A0A286ZS34, A0A8W4FGL5, ADRM1, CAPNS1, CASP9, CFLAR, ESPL1, FCN2, GPAA1, HTRA2, IMMP1L, IMMP2L, MBL2, PIGK, PIGS, PIGT, PIGU, PLAUR, PMPCA, PMPCB, PRICKLE1, PSMA1, PSMA2, PSMA3, PSMA4,
PSMA5, PSMA6, PSMA7, PSMA8, PSMB1, PSMB10, PSMB11, PSMB2, PSMB3, PSMB4, PSMB6, PSMB7, PSMB8, PSMB9, PSMC1, PSMC2, PSMC3, PSMC4, PSMC5, PSMD1, PSMD10, PSMD11, PSMD13, PSMD14, PSMD2,
PSMD3, PSMD4, PSMD5, PSMD6, PSMD7, PSMD8, PSMD9, PSME1, PSME2, PSME3, PSME4, SEC11A, SEC11C, SEM1, SPCS1, SPCS2, SPCS3, THBD, UBQLN4, UBR1, UQCRC1, VCP, ZFAND2A, ZFAND2B

Identifier: GO:1905369
Parent terms: is a peptidase complex
Child terms with annotated genes: proteasome complex (50); caspase complex (8); mitochondrial processing peptidase complex (3); serine-type endopeptidase complex (12); separase-securin complex (1)
